peptidyl-dipeptidase activity
Xenopus laevis, Gene Ontology annotations

Catalysis of the release of C-terminal dipeptides from a polypeptide chain.

Identifier: GO:0008241
Parent terms: is a exopeptidase activity
Aspect: molecular function
Evidence codes: IEA electronic annotation

Genes annotated directly (2):
- ace2.L (angiotensin converting enzyme 2 L homeolog): enables, IEA
- ace2.S (angiotensin converting enzyme 2 S homeolog): enables, IEA
